Organism: Bos taurus
Source: Gene Ontology annotations
Aspect: biological process
Evidence codes: IEA electronic annotation

Genes annotated directly (3):
- JAG1 (jagged canonical Notch ligand 1): involved in, IEA
- ZEB1 (zinc finger E-box binding homeobox 1): involved in, IEA
- ACVRL1 (activin A receptor like type 1): involved in, IEA

Further genes annotated to more specific terms (2):
FOXJ2, RHOB

GO term: negative regulation of endothelial cell differentiation
Any process that stops, prevents, or reduces the frequency, rate or extent of endothelial cell differentiation.
Identifier: GO:0045602
Synonyms: down regulation of endothelial cell differentiation; down-regulation of endothelial cell differentiation; downregulation of endothelial cell differentiation
Parent terms: is a negative regulation of epithelial cell differentiation; is a regulation of endothelial cell differentiation
Regulates: negatively regulates endothelial cell differentiation
Child terms with annotated genes: negative regulation of blood vessel endothelial cell differentiation (1); negative regulation of endothelial cell development (1)
